Set: sperm entry
Species: Homo sapiens
Database: Harmonizome dataset GO Biological Process Annotations 2015
Description: An endocytosis process that results in penetration of the egg shell through the micropyle (a specialized anterior opening in the vitelline envelope) and entry of the entire sperm, including the surrounding plasma membrane and the sperm tail, into the egg cytoplasm. This step in fertilization is seen in Drosophila, where a plasma membrane fusion event between the sperm and the egg does not occur. (Gene Ontology, GO_0035037)
Link: http://amigo.geneontology.org/amigo/term/GO:0035037
Set type: biological process

Genes (1):
UBE3A
